# CACNA1G-AS1

Organism: Homo sapiens
Source: miEAA, NPInter mature

microRNAs (12):
hsa-miR-187-3p, hsa-miR-192-3p, hsa-miR-212-5p, hsa-miR-215-5p, hsa-miR-2392, hsa-miR-362-5p, hsa-miR-376c-3p, hsa-miR-377-3p, hsa-miR-491-3p, hsa-miR-500b-5p, hsa-miR-758-3p, hsa-miR-874-3p
